E2F7 (E2F transcription factor 7) (part 2 of 2)
Homo sapiens, TFLink, small- and large-scale evidence

Targets, continued:
QSER1, AKAP13, DRC4, PMPCB, KRT15, MYOM1, CCT2, HGSNAT, SREK1, UBLCP1, NDUFV2, EID2B, PBX3, XPO1, TARS2, DEPP1, TEC, MRPL27, POLA1, AAGAB, PHF12, TOLLIP, SMARCAD1, SRCAP, ATXN7L1,
CENPA, CORO7-PAM16, SNX8, ZNF557, ATM, NUP214, APRT, TPGS1, KIFC3, RALGDS, MRPL21, PECR, FBXO46, VEZF1, DPH3, GOLPH3, PRKCH, KIF9, RPS7, MMP14, ERMARD, BCAR1, TTC1, HAS2, RANBP10,
EIF4A1, PPP1R18, SERINC1, RAB19, POLD1, SPAG17, SDE2, MXRA8, FHOD1, SETDB1, GABPB1, MORF4L1, DARS1, CALM1, PTMA, RNF215, P2RY2, ACOT7, PTMS, MNX1, BMPR1A, PGAP1, CDKN2A, TRIM3, BBS4,
CSE1L, HOXA4, RIN3, MTOR, MATR3, APOL3, PSMD12, FAM193A, ARF4, GGN, SRSF7, SLC26A11, KCTD20, SMARCC1, C6orf136, APBB3, ANKRD26, TRAIP, CARD10, SNX17, CFAP70, ACOT8, ITGAV, ARL8B, ADO,
CDNF, FAM185A, FAM53C, PAFAH1B1, GPSM1, PYGB, PHRF1, SYP, SLC7A8, TRMT6, DGKE, PPIL4, PREPL, ACAA2, BMP1, SPPL3, HSPH1, PSMC6, CTSD, MCM7, TSLIG3C, RUFY1, ARPIN-AP3S2, ZSCAN25, FAS,
PPP1R14B, PSMD8, NHEJ1, VAPA, GCC2, CGGBP1, CPSF4, HSPD1, HDAC2, PRKRIP1, TRMT61B, ZNF692, WDFY1, PNRC1, TACO1, TSLIG1, TBP, MAST2, COG3, WDR13, ISG20L2, SNAP29, DIPK2A, GLCCI1, TRIP6,
SMURF1, INTS12, ATL2, ELP5, BCKDK, TMEM259, LOXL3, SFXN2, BRSK1, CFAP53, SOCS1, CEP350, TFB2M, ZMYM2, DZIP3, PEX6, KIF18B, RNF214, GALNT12, NLGN2, BCKDHA, CREBL2, BCLAF1, S100PBP, KLF16,
POLE2, RNH1, SMARCD2, CBX8, GUK1, YME1L1, RAB11FIP5, NANP, MAPK8IP3, MICAL3, PPP4R3B, COMMD6, EIF4G1, TCP11L2, PTGES3, ETV1, GCDH, USP5, C5orf15, SDHAF1, ZNF324B, NLGN3, TIPE1, ADGRG1, ACBD3,
LPP, BAP1, SNRNP70, PRNP, RCL1, AP4E1, ADAM17, TMEM106B, MYCN, SIRT1, SMIM10L2B, PTPRN, C12orf57, ZNF70, TUFM, CTPS1, THTPA, PTN, PRDM10, EXOSC8, ENY2, SLC12A2, VAMP1, PDE7A, CALML4,
MAMSTR, SP4, PCM1, PIK3C2B, THUMPD1, TNIP1, ZC3H13, SPRED2, BIRC3, HJURP, INIP, CSNK2B, ZNF503, HECTD4, DHX33, PCF11, FLAD1, RPS3A, CEP164, PHB1, IQCB1, ZCCHC7, CDC23, SSNA1, TMEM183A,
FANCB, PPP1R11, EHBP1, DNAL1, CHMP1A, PUM3, PDCD2, SUCLG1, FAM193B, VPS41, TNPO2, RPL5, TMEM53, PFN4, ARL5B, BSCL2, GPATCH8, RCAN1, ORMDL3, SAAL1, UBE2V1, MRC2, COPZ1, ZFAND1, CD68,
TAF4, COMMD9, RNF167, MAN2C1, RAPH1, CUL3, LOXL4, SNRPC, GALNT5, USP30, RNASEH1, HEXB, RAB5IF, CYP2S1, RLIG1, CBLL1, HIBADH, FAM167A, PSMD13, APH1B, USF3, ZNF391, LTA4H, ZNF609, DHX16,
IFI16, DDIAS, RBM14, KDM4A, RFC1, TRAPPC9, RDH10, XKR9, RAB24, SETX, ARHGAP19, IRF2BP1, ANXA5, C9orf40, SWSAP1, AFG3L2, MIER1, CNOT7, SRP68, WDR20, RNPS1, BRMS1, CRYBG2, KMT5A, UBQLN2,
RPS15A, ATP6V0E1, TXN, VWA7, SINHCAF, FSTL4, PCBP2, FARSA, RAD9B, WDR12, MVK, CEP57, PPP1R15B, RBBP5, KLF6, ADTRP, YIPF3, PRKN, DHX38, SMAGP, OXNAD1, AUH, VPS45, RPL34, ZNF410,
STMN1, SH2B3, PDLIM2, FKBP10, AAMP, TMEM101, RPGRIP1L, GMFB, ADNP, DYNC2I2, MAD2L1BP, ZNF669, SLC43A2, MYBL2, FYRD1, CDK11B, CRYBG1, TPM1, NRP1, STARD7, HSPBP1, GLRX, MRPL18, STRN3, TOGARAM1,
CASC3, LY6K, NEURL4, S100A13, NMD3, SMG8, RBM15, CDK1, KARS1, CCNJL, PRDM8, DENND2B, PHF23, MED21, PSMA5, SNRPA1, SERPINB5, PI4K2A, PTPDC1, MTHFD1L, MIF, DRC9, MRPS18B, NUDT4B, HPF1,
RTKN, WDR89, ARL6IP1, CDKN3, FRMD6, DDI2, SEC61B, BTRC, DVL2, DHRS4L2, TM9SF4, FMC1, IKBKE, ZNF572, ANKRD52, ZNF443, NDUFB8, PPP4R3A, MAT2B, TEAD3, C15orf61, CCDC14, QARS1, ERP29, ABHD16A,
CENPK, GZF1, TBC1D22B, MED17, IKBKB, PNN, CSTF2T, LYSET, ZNF783, C17orf75, RAMAC, OR2F2, FZD2, DTD2, ZZZ3, SUCLA2, KLHL28, PDPK1, PNRC2, PMF1, PTRHD1, USP37, STUB1, DYRK1B, PDRG1,
SEC14L5, CSNK1G2, SLC31A1, MRPL12, LRRC14, JUND, KLHL5, NSL1, RIBC1, ZNF10, SEC62, PLAU, MALSU1, ICMT, FAT1, EOLA1, ARL5A, ZNF280D, CLCF1, DPY19L3, DDX46, RND3, SPATA24, ARRDC4, MCTP1,
NCAPG, NAP1L4, GET3, PRUNE1, C19orf25, PCNX3, SERPINB7, MKS1, ZNF408, TAPBPL, SNRNP35, GLS2, BTBD10, PAWR, GMPPB, AAAS, LARS2, FPGT, PPP1R12C, PRELID3A, APBB2, INSIG2, PYROXD2, PPP2R5A, XRN1,
CAPG, CASP2, ALKBH7, N4BP1, AFG1L, MRPS27, THAP5, OSBPL7, PDXK, MET, SSRP1, DPP9, RPS3, PKN2, NSMCE4A, EMD, SETD1B, GCA, APOLD1, PPP1R15A, SPATS2, PWWP3A, ZNF554, PLSCR1, SFXN5,
TTLL7, ZNF263, HAT1, PPP1CB, YWHAZ, FXR1, PRRC2C, KLF11, TNPO1, ACP1, CDIP1, EDEM3, SKIDA1, PSMC1, AIMP1, PGAP4, SLC29A1, MTERF3, ZNF133, LTBP1, VPS35L, PEX16, LZTFL1, DIABLO, H2AC14,
RPS11, SLC35A3, SNRNP200, NOL9, RCC1, INO80B, HSF1, SCMH1, HEXIM2, INTS7, MFF, EFNA5, AMBRA1, TPX2, ASRGL1, C6orf52, RBMS1, BUD23, ZBED8, WDR76, MCC, TRIM44, GARS1, DIP2B, MYD88,
PIGG, ARLN, NDUFAF7, PUS1, SLC30A7, KLHL12, RSBN1L, TNFRSF21, NAPRT, ANP32E, BMP8B, ZNF225, CCL27, ACTR8, ING5, CTNNA1, COX19, MAPRE2, SMUG1, AK7, DIMT1, RBL1, NUDT12, HECW1, NUDCD1,
SH3YL1, NEGR1, RANBP3, TBCK, ZBTB5, TUBGCP3, MGRN1, NEURL2, PTK7, WDR53, H2AX, RNFT2, RPP38, ABRAXAS1, MISO1, ZNF532, EXD2, VASN, UFD1, RPA2, NOCT, SPTY2D1, IRF2BPL, SIPA1L1, PXDNL,
SLAIN1, GNS, SBNO2, HNRNPUL2-BSCL2, LINS1, ST3GAL3, ANXA6, SLC12A6, SNX30, SLFN5, DMXL1, ZBTB18, RASA1, SRSF3, HIF1A, DYNLL2, ZNF282, RABEPK, CDC25C, SCFD1, FCSK, CATSPERD, LRRC4, SRI, ITGB5,
MED29, KLHL7, IL17RB, PTK6, MAGOH, NFIA, EIF3G, LGALS3BP, FAM111A, MOSPD2, E2F6, NFRKB, RTN2, PCGF2, SUPT3H, PRKCE, PROSER1, AARSD1, RYR3, AVL9, IFT70A, COQ8B, FAM89B, RNF181, SLC15A4,
MRPL16, FANCE, SLC12A9, HEBP1, SYAP1, UTP20, MAPK10, BMAL1, DPCD, FAM13A, ZNF736, ZNF546, SEMA4A, CENPT, DHODH, HSDL2, MACO1, NFATC1, RSRC2, AVPI1, TICRR, GNL1, ASH2L, SRP54, AHCYL1,
DNAJB9, SF3A3, SEC24C, INTS10, THNSL1, AMER1, OTUB2, PDGFRA, RAPGEF2, POGLUT3, ZNRF3, USP43, MAT2A, CDCA3, CBL, RAVER2, SCD, RLIM, ASH1L, ERGIC3, GID8, SH2D6, NGLY1, ENPP2, CASKIN2,
KANK1, MOB1A, POLD4, ECE2, MED28, UBE2W, RPL12, KLHL38, RAB30, RNF112, CWC25, TSSC4, NPW, GJC2, ARHGEF37, TRIP10, CFAP119, ATP5F1A, C1QTNF2, SAFB2, NADK2, DMTF1, PNKD, TMC1, TRAF6,
STARD5, ZBTB10, MARCHF3, ZNF782, FSCN1, STAT1, HSP90AB1, PASD1, TRNP1, PUM1, MT1X, ANGPTL2, COASY, SLBP, SUMF2, TBC1D31, GANAB, TNFRSF10B, MBD5, P3H4, GPR155, SPRY2, FBXO22, SDAD1, TPPP3,
ABCD2, KIDINS220, NBEAL1, KRR1, CEP295, GGCT, PLCD1, RBPJ, LRRC1, PACSIN2, GPR150, BACE1, CAPRIN1, PDLIM4, ARL4D, SSBP3, SREBF2, GBA1, DGAT2, BRD2, RPS27, CCDC146, TCF4, MRPS28, HMOX2,
GTF2H1, RAPGEF3, HGH1, EXT1, FCGRT, MRPS17, JUP, NOB1, RO60, SNX27, SLC4A1AP, EMILIN1, LRP2BP, COPA, SRFBP1, STARD9, RILPL1, AP2A1, FECH, RMC1, GTF3C5, ING2, TRAPPC3, ABCB9, SHTN1,
IL15RA, NEDD4, GTF3C1, DPP3, PINX1, LTN1, PSMA1, SEC23IP, ZNF335, LMBR1, VPS72, SAT2, TMEM26, DAGLB, CLEC16A, ACO2, LONRF1, TRIO, COX6A1, ZNF33A, CNNM4, TLCD3B, C1D, RALY, TARS3,
CAMTA1, ZNF771, MDK, SPEF2, RACGAP1, DAB2IP, MYO15B, FBXO31, OVCA2, GPR19, LMAN1, CNOT6, TMF1, SLC24A1, HMBS, TRMO, KAT6B, COX14, XRRA1, FLT3LG, ANKRD53, ZNF680, TSLIG2, HOOK2, LACC1,
SASS6, SVIP, ACAT2, MAGEF1, KCTD11, ACTR5, S100A11, ZNF160, MAP3K7CL, CSAD, SYF2, AHSA1, TONSL, KLHDC4, TBPL1, FUT4, LOC730098, MMUT, ARL2, TENT5C, ZSWIM9, DOCK4, SPATA12, SMC2, GNPDA1,
MRTFA, ALAD, NR1H2, PDCD4, BCL2L12, CMPK1, TOMM20, MTERF4, CDC27, WASHC4, SLC25A39, METTL25B, PWP1, ACOX3, SLC35H1, COPS6, RAB5B, OTULIN, FKBP5, BAALC, GET4, AFMID, CELF1, CRIPAK, CACTIN,
GOLGA1, BTG4, SLC39A1, SYT10, RSL24D1, SHKBP1, TEX2, GPC1, FGGY, ANKRD13A, STOML2, FOXF1, NR6A1, USP3, DHX35, BRD3OS, ARMC5, CMIP, USP14, C4orf33, CCDC87, KIAA0930, WDR36, ERCC6L2, TMEM160,
FAM8A1, SNRNP27, ABHD14A-ACY1, CDC50B, LAMA4, METTL3, TMX1, TJP2, YPEL3, PIP4P1, LPIN1, CRIM1, TAOK2, PPARA, ARID3A, TLR6, FKBP8, CHIT1, C8orf58, CRABP2, WDR19, RAF1, PLXND1, XRCC1, TRAF2,
COX11, ZNF627, GPR37, ZNF420, ZNF577, PTPA, SSR1, RAI14, NR4A3, SRRT, LPIN3, SLC41A1, FBXW9, CRYZL1, MYO19, SUSD4, ZNF23, EIF2AK3, ENO1, MYH9, AXDND1, EXD3, NDC80, S100A1, TTC23,
SRP19, TRIM24, ALDH18A1, PDE4DIP, MZT2B, LNPEP, ZNF189, CREB5, FBXL9P, RASSF2, SOS2, ARHGEF17, TMED5, SLC26A6, PLEKHB2, FAM117A, ANKRD42, ODAD3, BPNT1, SRSF5, ZSCAN32, RPL17-C18orf32, LENG1, ZNF45, TRNAU1AP,
RPRD1B, DCK, ZC3H8, WDR82, ARMH3, ZBTB7B, RPLP2, PFN2, GLS, NAT1, FDFT1, QTGAL, VARS2, MAFK, PPP2R5C, DCBLD2, KIAA1958, EIF3E, RC3H1, CYTH1, RBM47, C6orf89, RBM39, THADA, LEO1,
DLX1, TECPR1, RTN4RL2, ZNF436, IQGAP2, ERLIN2, MEGF9, MKRN2, STAT3, GABPA, AKAP9, GSTM4, GPX4, VPS13A, ZNF266, MNMIP1, SERP1, ZNF594, SYVN1, ZSWIM6, QNG1, TUT4, LZTR1, MTF2, SDHAF3,
GPATCH4, PSMG2, CFAP61, LYRM1, MAPK11, FAM110A, TUBB4B, BICRAL, UNG, ARPC5L, PAIP2, TM2D1, CFAP57, SMG9, RBBP7, MAP4K1, MORC3, PFDN1, ZHX3, NPL, CLN8, DZIP1L, FGF1, SERPINB1, SLC9A1,
UTP18, CISD2, LUC7L3, DNTTIP2, KLHL20, IFITM3, UBE4B, RPS10-NUDT3, TRIM11, PGPEP1, GTF2F2, ING3, AHNAK, PPP1R9B, EME1, BLTP1, PPIL3, SLC33A2, TBC1D2, PIWIL2, ARFGAP2, OSCP1, RAB13, UNC93B1, NUBP1,
ZMAT1, CCND1, AARS1, INCENP, ALMS1, SPATS2L, TSC22D1, POLR3F, IMP3, ITGA7, CBX1, NLGN1, NUP155, CDH11, CASP9, TCTN1, RGMB, SGTA, SLC25A23, LRRCC1, APIP, CCM2, CCNT1, CCNI, ZNF589,
CAST, DDX50, NRBP1, ATP5MK, LAD1, VCP, HNRNPU, ROMO1, STRADA, DDX42, PPIB, PIF1, PDCD1LG2, DCP1A, ARL2-SNX15, LAPTM4A, TUBB3, MPC2, NEO1, PAGR1, GGA2, ITPR1, MED23, CRIP2, RNASEH2C,
ID2, LUM, PPP1R37, AOPEP, ECHDC1, TOM1, IL4I1, LYPD6, GLT8D2, HOXA2, METTL23, RNF2, SCAF11, CCDC32, TMEM39B, CUTC, CAMSAP2, IPO4, TOP1, EEF1B2, MTFR1, NCOA3, PABPC1L, PPP1R13L, BTD,
PRAF2, PDXDC1, SPAG1, POLD2, BRAF, CRY2, ALKBH5, NFKBIB, ARK2N, ZCWPW2, BRAT1, RFXANK, PPP1R35, SLC9A8, CNBD2, MED15, STAR, TUBG2, SAPCD2, MFAP3L, CREB3L2, ALKBH6, GPHRB, BCAP29, SQOR,
TMEM208, SUGT1, B3GNT4, TIMELESS, RRM2, USP25, ECSIT, DDX49, PIGC, MFSD11, LARP7, HILPDA, EIF5A, TTC12, NCSTN, GLI3, NDUFAF3, GTPBP6, EIF4ENIF1, AAMDC, DAD1, SEC11C, UACA, EIF2D, SEMA3A,
ADORA2A, GALE, JARID2, SAMD4A, PTGES3L, TSPAN4, ELMO2, ZNF440, RABGAP1, SHMT1, KLRD1, KLHL33, IFIT1, TCF7L1, C2CD2L, SEMA4F, CHMP4A, AGL, EBNA1BP2, TFAM, SEC22C, RUSC2, RRP36, CYCS, S100A2,
NBL1, OXCT1, KIF3A, DHX9, EGLN2, UFC1, DYRK1A, RPL21, ENOPH1, C20orf141, HCFC1, RNF216, AKR1D1, ANKS1A, HSPA5, ARID2, COQ2, CDCA5, GNB2, OSBPL2, XPNPEP1, EIF6, NOP14, ZNF318, CPSF1,
XRCC3, APPL1, ZNF135, BAX, SHLD3, TAF12, CDCA7L, AGO2, AP2M1, HLA-DMA, NUTF2, STX4, CFAP36, RAG1, DNAJC25, RAD51B, HERC4, SIRAL1, MCCC2, TAF8, POLR1H, TMIGD1, CHD2, C1orf198, PYCR2,
APOE, CCDC186, ILF2, CLDN7, BLZF1, B4GALT1, RPL26, SLC16A7, RGS12, VPS54, GOPC, HASPIN, TTC28, CCDC85B, PTPN1, TNFRSF1A, BRAP, KCNJ8, RAD50, PSMD6, SLC7A11, SHF, MITF, TSNAXIP1, COMMD4,
EPHB4, RNF187, PLEKHH3, DCTN2, KLRG1, SLC25A10, RNF111, AGA, RAD51AP2, PLXDC1, MFN1, DCAF17, KATNAL1, IDH3B, RBSN, TMEM258, HNRNPR, NDRG2, FER, BKGD, XRN2, TACR2, BROX, PBK, RNASEK-C17orf49,
NUSAP1, NOP16, AFAP1, ECT2, GBA2, RAB7A, MVD, PRDX2, SLC39A8, NLRP1, PDIA3, C6orf132, PHC2, ARL3, TAPBP, PSPC1, LDHA, MPLKIP, RAD54L, SEPHS1, ATP2C1, ZYX, CS, ZBTB21, TSGA10,
MEX3C, NPDC1, MYCL, CDKN2C, GPBP1, MAP7, MSANTD3, GPR20, AATF, CIP2A, AP4B1, TYSND1, PLAC8, PTGIR, RPS24, GON4L, TMEM41A, CCNT2, WDR74, RHEB, MKI67, IK, DDX5, ZCCHC4, RAB1A,
SLC1A5, BTBD19, CHMP7, SACK1E, TTC3, ARHGEF3, TENM3, SGSM1, DNAAF2, DDX59, CRAT, PFKFB3, LETM1, KBTBD7, OSER1, GGNBP2, ATP6V1G2-DDX39B, FBXO38, NOPCHAP1, LRRC41, TICAM1, EBAG9, STARD3, MSH2, DDX3X,
RAB8B, RFC4, SECISBP2, SLC60A2, NCBP3, CAND1, UNC13B, FAM228B, FANK1, ANKRD33, ENC1, SPAG16, SFT2D2, KDM4C, ARPC5, CCDC51, ANAPC2, RNF41, GDF15, UGGT2, R3HDM2, LASP1, C20orf96, CCDC148, EYA3,
ILF3, TM2D3, PHF14, RUNDC1, RPAP3, ZMIZ2, H2BC17, PPM1N, ST3GAL2, PTCD1, TOR4A, ZNF202, GINS1, PDS5A, STX7, ARL16, MRPL55, BUB1B, NOL8, DIXDC1, LRCH4, KLHDC3, FMO4, FBXO28, C10orf143,
IMPDH2, SIRT2, ROR2, PIGO, ATAD2, GMCL1, BDKRB2, AP1S1, COPS3, RNF126, RIN1, PRPF40B, SPOCD1, PSENEN, NR2C2, TAL1, IFT25, MYB, CCN1, SF3A2, TMEM141, GPRC5B, NEMF, AAR2, BCL9L,
ENKUR, MEIS1, NT5E, PACRGL, WFDC3, NAF1, GNG5, CEMIP2, CDKL1, TRIB1, STX16, ZC3H15, TOP2A, NUP50, NGEF, SDSL, PLEKHG6, RPS5, SELENOH, FNTB, DZANK1, GTPBP4, COX16, ZNF474, HMGB1,
ADM, CASS4, DNAJA1, SMG1, CIB2, SLC9A6, ZNF24, PALB2, IER2, BZW2, PIP5K1B, SFSWAP, SEC13, NEURL1B, GARIN5A, DEAF1, RANBP2, ISOC2, ZC2HC1A, GMNN, UQCR11, RPL32, MACIR, MAP2K2, VEGFC,
TBC1D19, FAIM, SERTAD1, MROH7, WWC1, TRAF7, ZNF688, DIDO1, XIAP, TXLNA, PRP4K, EIF4E1B, LRP6, RNF4, SCAMP5, PDE5A, CCDC86, FUZ, SUDS3, SESN1, PSME3IP1, S100A3, SNRPD2, NBEAL2, HBP1,
VCL, MRGPRF, CHAMP1, NFATC2IP, AGBL2, MEIS2, RAB6A, ELOVL1, PRPF38A, CANX, SMARCE1, CARHSP1, CRBN, SNRPD1, FAM120AOS, RNF121, ELF3, TP53BP2, MRPS21, DDX6, HECW2, PABPN1, DDX23, SLF2, ZNF8,
MFAP4, FBXL12, PHF1, CENPP, WTAP, PDK1, TTF1, TOX4, ARMH4, SLC39A3, MMAB, ERG, ZNF555, NICN1, KLHL40, DPP8, INO80, SART1, FOS, AUP1, SON, STK38, ZNF891, CTDSP1, CCDC121,
ZBED6, PDE6D, YAP1, TMEM250, RPL23, TNNI3K, RAD51, CDON, BCAS4, CDKAL1, TTBK2, BTG1, AHR, ARCN1, PRIM2, TCEANC2, RPL31, CCDC9, ZSCAN21, BLOC1S5, DLG4, ZBTB48, RAB7B, PSMD1, DMAP1,
UBR4, SPRYD3, PHF7, TBL3, SLC16A13, FOXL1, YJU2, ATG16L2, ZNF346, FOXRED1, ATF7, ILK, ERI1, PARP2, LIMD1, SLC25A33, ALG11, AFF1, HARS1, MAMDC4, MORN1, EXOSC9, ZNF175, CUEDC2, ATG4B,
PAIP1, RBM5, CEP152, POMT1, MRE11, PPP6R1, H2BC12, TPM3, TUBA1B, CALU, MAGI1, RFESD, PTPN14, SNUPN, SPIDR, HCFC2, RPS14, MINK1, GPANK1, FBXW8, PGRMC2, CHST2, ARSJ, USP39, GABARAP,
JUNB, DMPK, DAW1, CSNK1A1, FBXO17, VAMP4, NR2F2, DNMT3A, TBC1D4, GADD45A, RAB33B, IRF1, DORIP1, EEF1D, LYRM4, DNAJC2, CFAP298-TCP10L, KLF10, TAB1, STYXL1, TUSC1, PGAM5, CSTF1, EMSY, NME1,
SPNS1, RRAGA, HMGN4, COPS2, PARP16, ATXN1, KASH5, MRPS25, ZNF561, FAIM2, ACADSB, SEC22B, SUPT5H, ZDHHC6, ZCCHC24, TMEM38A, SRSF11, ABCB8, FTH1, STK40, VPS26B, COA6, USP8, BAZ2A, UGT8,
NOL3, RBM6, AP3M1, TNS3, PMPCA, GTPBP8, ESR2, ATG4C, IDI1, EFCAB7, KIAA1217, TUT7, PEX12, ZNF821, NONO, QRICH1, DIP2C, SARNP, TBL1XR1, RHEBL1, DRC3, SLAIN2, MRPL46, PHLDA3, CDK2,
RBM7, HINFP, TPST2, CCDC57, TM7SF2, ALG14, ZFHX2, POU6F1, TMEM14A, TUBB, CCDC91, KPNA6, HOXB2, RXRB, GNAI3, ABI2, ELOVL6, EEF2, SLC50A1, SOD2, NCEH1, SCLY, RSPH3, ADCY6, ATP5F1E,
MTMR4, EIF5B, SH2D4A, PSIP1, CUL7, CLSTN1, KAT5, SRRM2, TTI1, RPA3, AK9, CDC25A, CLEC2D, ZNF416, TMEM67, ITGBL1, MSL2, ETFBKMT, EEF1A1, DACT3, SNX25, RNASEK, GSE1, GGA1, ZNF174,
HNRNPA1, ALG10, PLEKHA3, CYP4F12, AURKAIP1, HSPB1, LIG4, GALT, MYC, XDH, WIPF2, KIFC2, ATRAID, USF1, CYFIP1, LOC100505841, HECTD1, MSTO1, TMX3, VWA8, YTHDC1, FRA10AC1, FIRRM, KMT2A, TET1,
TNRC18, RNF11, IARS1, RANBP1, RBM26, TMEM185B, CAMK2N2, PAK5, GPR108, TRIM4, STIM1, ATPAF2, DIO2, GPR107, DLST, ARL5C, SLC19A2, ZNF256, C1R, TEF, CD63, HNRNPH3, PFDN5, CYP46A1, PIP4K2B,
AKIRIN1, SUPT16H, CLASP2, AIFM2, BRWD1, OAS3, ZNF317, IRF3, TAF1B, ARHGAP4, ARHGEF10L, ACER3, RFC5, ST6GALNAC6, TLE1, FBXL20, FEN1, LBH, ARMC1, EGF, BCL10, PIGU, ABCA1, WDR45B, DUT,
ASAP1, RAD9A, TXNRD1, CERCAM, RHOBTB3, MLLT3, MRPL53, PTPN12, PKNOX1, NLRC4, NCOR2, HDAC6, LEMD2, BCAS2, RAB11A, FBXO11, TMEM143, ZNF646, KPNB1, ACO1, TRIM34, PCLAF, G6PD, FCRLA, VTI1A,
DHCR24, UGP2, SELENOS, STAMBP, STK11IP, OXSM, IKZF3, DCAF5, WDR7, TBCD, GALNT3, ANXA4, H2BC4, DUS1L, PIGV, YJU2B, RUNX3, NCR3LG1, UBAP2L, GDA, DBNL, UBE2J2, MRPS31, PTOV1, ATL3,
NFATC4, TIPARP, SFXN4, CFAP418, MUC1, PPP1R7, EHD2, TMEM135, KIF13B, TMEM74, PASK, P4HA1, LAMA2, CCDC7, PLEKHA7, ACIN1, DTNA, PPM1B, NELFE, MAP3K7, KMT5C, ATP5PO, ESRP2, MYOF, ZFC3H1,
TLE4, TRAPPC6A, ACTG1, HYAL2, TNFAIP8, LPXN, MATCAP2, TMEM39A, ZC3H18, DCLRE1C, STARD3NL, ZNF197, CAVIN1, CDT1, ST3GAL1, CTHRC1, IRF2BP2, SLFN11, PTPRK, SLC61A1, EXO1, HNRNPH1, NDUFAF8, STAU1, RBM42,
HR, PDZD7, MTMR7, OSGEP, MYCT1, RAD52, RNF138, TUBA1C, CEP131, TSEN54, NADK, TREH, NPLOC4, MPRIP, UGT2B7, HRAS, BHLHE41, UBAP1, AKNAD1, DDX51, ZNF628, DDIT4, KAZN, GON7, UHRF2,
HERPUD2, KRT8, FDPS, ABHD2, KBTBD4, TNIK, SRPX2, BANF1, KIAA0825, CAMK2D, CHST11, CIAO3, CENPH, WDR25, KLHDC8B, WASF1, NSMCE1, NOC3L, IER3, KITLG, B3GALNT2, SH3BP5L, LRTOMT, SCNM1, KLF5,
TFDP1, MIPEP, SMARCA4, ZNF500, PPT2, SHPK, GSTA4, EVI5L, NDUFV1, RNF157, GAS6, SLC22A5, BORCS7-ASMT, LIFR, NAV2, TACC3, IMPACT, MAK16, RPN1, ITGB3BP, RHOQ, BOP1, IL20RA, LMNA, POLG,
ZBTB35, VMA12, ACOX1, AKR7A2, VASP, ZFP1, RHBDF2, CC2D1A, ATAD2B, MRPS14, BTBD1, SUN1, NME6, SERINC5, HSPE1, PTPN21, TASOR2, UNK, METTL9, USP42, SPAG9, RBM28, EPB41, PLK1, POC1B,
EPHA4, GFI1B, FBN2, DDR1, TBC1D14, F2RL2, PDCD11, MRM2, ZNF418, PDE9A, POLDIP2, BTBD8, HMBOX1, FAM187A, SPG7, HDGF, POFUT4, EIF2B5, EPS15L1, CCDC71, TSACC, LMNB1, JMJD1C, ZNF684, ARMH1,
PLEKHO2, TRAPPC2L, DNAH5, FAM120A, DUS2, NARF, TJAP1, CCDC12, COLGALT1, ATPAF1, KIF2A, RPS19, TIMM8B, SMIM10L2A, SRSF10, SDCBP, PPWD1, ZNF593, TRMT13, MASTL, TUBGCP5, CENPE, ZNF331, FBXO33, TRMT1,
TTC23L, CAMK2N1, GAA, ATF3, SPEG, CCDC8, SERF2, RBAK-RBAKDN, TIGD4, PITX2, DNASE1L1, NXT1, PGGT1B, LRRC56, PUM2, LMCD1, PHF3, ACADVL, UBE2L3, ZFP37, TRERF1, CHD3, KCNH2, WNT2B, FADS2,
KNL1, SIX5, RBFA, SPACA6, MRPS22, NAV3, GABPB2, ADAM15, MICOS10-NBL1, TRIM47, AASDH, PTPN23, PRPF19, ENSA, LYST, FKBP3, COX7B, C22orf46P, ST7, CACYBP, ARIH1, CENATAC, PURB, NAALADL2, ACTL6A,
ENDOG, SMPD1, COPE, OR51B5, IPO5, TGIF1, ARMC2, DOT1L, SLC2A3, PPM1A, WDR37, EXTL2, INTS6, DOCK7, KCNAB2, TRIP4, LDHB, TSPYL5, UTP11, SDHC, PTP4A2, SPAG5, EFHD2, AK5, LSM4,
CARD8, PIAS4, SEH1L, PHKA2, CMSS1, PSMD3, ERO1B, FOXM1, IFT46, KIAA1328, HNRNPA0, SLC10A3, ENTPD6, TRIM23, UNKL, SSBP1, CABLES2, FANCL, RAET1L, MEF2B, TMEM60, SOD1, SCAP, EXOSC4, APMAP,
CLIP4, CAMK2B, TRMT44, ZNRF2, TTI2, MAGI2, VNN2, SPECC1L, UBE3C, CLIC4, ARMC8, SIK2, MRPS16, HMX3, BAZ2B, TBC1D9, ANO10, FASTKD4, ITFG2, ANP32B, MCCC1, COX20, HAGH, GMDS, TMEM87B,
TIMM13, CDK7, MPP3, HOXA9, CWC27, ZNF585A, TENT2, LRRC49, FANCC, SCAPER, PTGS2, MRM3, SKA1, MIX23, PRMT3, EMC4, SLC1A3, NAE1, ITGA10, NUMBL, SLC25A51, PHPT1, DHX36, COL5A3, DCUN1D5,
ZNF138, DCN, TRAP1, RTF2, NOP9, CNOT4, UBA1, FXR2, NCKAP5, ZNF674, WRNIP1, PAPSS2, P4HTM, NOC4L, MIGA2, PANX1, TMEM184C, IL6R, SLC25A45, CIMAP1C, SPRED1, KCTD2, PAF1, AMPD2, PEBP4,
TSPAN1, RPL7L1, SLC25A11, CRAMP1, LANCL2, RTRAF, ABCA3, NNT, TPM2, STON2, HSPA8, FRAT2, CA1, TIMP1, IL15, BAHCC1, SAR1B, CTDSPL2, UHRF1, IFT80, S100A16, MCOLN1, PTCH1, CIT, CDK5RAP3,
ADAM10, ISG15, IQCH, ZBTB45, ZSWIM1, ESCO1, TFAP4, CMTR1, C9orf43, MAB21L3, BLTP2, NDUFS2, ANXA11, PITPNC1, NIBAN1, TFR2, STK35, XRCC5, PANK2, GPR146, FBXL19, LGALS8, NUDCD3, SLC19A1, DNAJC21,
RHCE, RACK1, IWS1, TCTA, EDC4, BAZ1A, REPIN1, RAB11FIP4, VPS33A, MICU1, TRAJ7, IRGQ, YPEL5, RNFT1, STK17B, SPIRE1, ABCC4, SLC25A17, LPAR1, ADD3, FRMD5, IFT88, FGD4, SELENOT, CALM3,
BNIP3L, PIK3IP1, CIZ1, FAM76B, RIF1, SMAP1, MTF1, GSR, LMO1, MSRB2, COPB1, SAMHD1, DPM1, LSG1, CITED2, LCA5L, P4HA2, NDUFB1, CYP1A1, MECP2, MYADM, NUP205, TPK1, MTHFD2L, DEDD,
ANXA2, SRCIN1, MRPL3, FAAP20, OR51S1, PNPO, GALNT10, ATP9B, B3GAT3, G3BP2, VHL, DAP3, TUT1, ATP6V1D, GPR137, BCL7C, VDAC2, SH3BP4, NAP1L1, TMEM116, U2SURP, RHOV, MUC13, PIMREG, GPBAR1,
EIF2AK4, ALG2, CSPP1, KDM5B, CCN3, CENPC, HAUS4, RGS16, CDS2, ZNF585B, SPACA9, USP1, VIPAS39, TXNRD2, FLNC, CDCA2, ZNF438, MDH2, C19orf48P, PA2G4, NEDD1, TRIM27, METTL4, GTPBP2, SUZ12,
DERPC, SKIC8, JAM3, HMGA2, NR2C2AP, PSKH1, MPV17L2, ZSCAN23, ZNF441, CCDC124, PLA2G15, PSAT1, TBK1, SNTA1, RIPK1, ARID4A, INO80B-WBP1, UBE2T, MRPS23, C1RL, FHL1, CAPRIN2, SGF29, CLIC1, TMEM198,
ZNF580, SRSF1, GTPBP1, KALRN, FSIP1, ZEB2, UQCC6, IREB2, STRIP1, TTC21A, CD46, STXBP4, SLC25A48, RPL27A, ASB16, METRNL, MRPS15, FLCN, ALOXE3, BRIX1, RASSF1, GALNT15, MRPS7, IPO11, ATP7A,
CENPL, FAAP24, MDH1B, CCDC83, ARIH2, RPS4X, ZNF384, AGFG2, SPON2, NAA15, SMC4, YWHAG, NHLRC3, TXNL1, CFDP1, RPS21, UPF2, IL31RA, MAP1LC3B, SOWAHC, RMDN3, RMI2, RPL17, VPS11, COX8A,
RPL19, COPS8, EMP1, ULK3, NF1, CEP76, ZNF502, MEGF8, TGFBR3, TP53, TMOD1, FAM227A, PLD6, MOCS3, SLC71A2, CCDC18, AGPAT5, GINS3, PIERCE2, PACSIN3, KAT7, CCPG1, RAB11FIP1, MBIP, BRF2,
PRSS22, GRN, SPSB2, PGAM1, ZNRF1, AURKA, EIF3K, UBAP2, TGIF2, METTL25, PHTF1, LINC02961, ASB3, SPATA2, CLIP1, SOCS4, PARK7, SMARCA2, SACK1B, DCTN5, MZT2A, TKTL1, KSR1, GUSB, TM9SF2,
TRADD, RNASEH2B, PHF13, ZNF516, TMEM187, CARD14, CARNMT1, CCDC28A, MAOA, GARNL3, HEATR6, CHD8, TAF5L, ABCF2, SPATA2L, PIM1, OARD1, ACTN1, NIFK, GAN, FBXW7, TMED4, CCDC38, RGL2, TBC1D25,
NFIC, UBTF, AKAP6, LEMD3, PFKM, RFC2, ILKAP, DNAJC14, PKP2, PRDM1, INTS1, CREB1, ZBTB6, WDHD1, G3BP1, JPT1, ZNF513, MYL6B, PIBF1, NUP133, SMC3, GPR39, IGHMBP2, TPM4, GADD45B,
HINT3, PARP4, RASSF6, TOR1A, ITSN1, SH2D2A, BRCA2, COL16A1, SLC25A21, CSRP1, CADM1, CNOT2, PSMF1, PNPLA3, NF2, KAT6A, SHC1, SYNE2, TAOK3, NEBL, AZI2, OSBPL10, FCHSD2, PXYLP1, L3HYPDH,
ANKRD1, MAZ, BPNT2, DBN1, MIDEAS, NBN, RERE, SAXO1, PIGT, FBXO24, KPNA4, KIAA1755, SLC25A36, CCDC122, OPTN, IL17RC, GRIPAP1, MLH1, TMEM129, CDCA7, ATR, TGFBR2, VPS37A, RARA, PRRX2,
KCNK5, LAMTOR1, SLC39A9, SOCS3, SKIL, WHR1, TCP11L1, SLC22A4, ZNF396, COX17, ZDHHC16, AKAP8L, CDIN1, KIF26A, STK24, NUP107, COX7C, ZC3H10, BATF2, IL23A, NSUN5, IFT38, DAPK2, NLN, ZDHHC12,
PHLDA1, SFI1, MRPL40, RNF150, PELP1, CCT8, ENAH, PUF60, EBP, GULP1, AP3D1, NDRG4, MDC1, INTS4, NQO2, SMIM20, NCOA2, SNX19, EMC3, SMCHD1, CTSK, GALK2, RPL11, DDX39A, TASOR,
HHAT, ARB2A, DPYSL2, BAHD1, CDC16, PRR14, PRELID1, NPAT, BORA, PTPRA, TNRC6B, RAB40A, AZIN1, UMAD1, RAB31, RNGTT, ZNF613, EYS, SAMD13, ZNF16, POLL, METRN, TRMT10C, INPPL1, C2orf92,
MINDY3, NEDD8, SERPINB9, MCL1, FIS1, NUP210L, TRIM69, BRPF1, ZNF737, SCYGR1, YIPF5, SCO1, RIPK2, ZNF599, MEX3A, C15orf40, PSRC1, TDP1, XIRP2, TAS1R3, UCHL3, CHM, GBF1, AKNA, PYM1,
HDAC3, NDUFB5, FBRS, HDGFL2, SPPL2A, TBC1D30, CBFB, PRORP, DONSON, YIPF4, ZMYND8, NXN, ACOT9, MRPL35, RAB11B, YDJC, CTF1, THOC5, SIRT5, TCOF1, CAPN2, TWIST1, INHBE, KIF18A, AHCTF1,
PCBP4, ANKRD31, RTTN, RCBTB2, MCM4, TMEM242, UBA2, PCNP, EHF, GIPC1, TMEM230, ATPSCKMT, TTC33, RB1, SUN2, PTPMT1, SOX12, NRGN, MED25, PIN1, RRAS2, RBM15B, UBE2R2, ST6GAL2, MEF2A,
PLGRKT, LAMTOR4, DECR1, IQCC, DISC1, GTF2A1, APOBEC3B, HSPA14, MPDZ, TM4SF1, TMSB10, TLDC2, SRXN1, CEP19, RPL38, UBL7, ZNF239, SF1, HOXB3, GUCD1, EXOC6B, BEST3, PKMYT1, RSF1, CD274,
ZZEF1, GDPD4, TEX14, NAA35, TGFBI, KANSL3, LSR, BRD1, LAMP1, SNRNP40, ZFP69B, RPL41, CDK5RAP2, AGTRAP, SYDE2, CDIPT, RAB22A, RAE1, HSPBAP1, TRAF4, CHD1, TLN1, CRYAB, NAA16, SNU13,
HERC5, RPL15, EIF2A, EID1, PDZD8, PRRT1, LSM14B, ENPP3, C11orf16, PPP3CB, PTP4A1, TATDN2, ANKHD1-EIF4EBP3, CCDC134, SAXO2, BRD4, KHK, HUWE1, TMEM14B, RABGEF1, MCFD2, SLC2A11, SUMO2, SMIM29, RGP1,
TM2D2, HIVEP2, RAB3D, KANSL1L, PRPS1, DDX11, INTS9, MRPL57, LATS2, FAM220A, SHANK2, RPL10A, ERF, ZNF449, FKBP9, NCBP2AS2, TENT5A, ZBTB9, GNL3L, PPP1R3F, DAXX, APH1A, SCRN2, DCTPP1, MYCBP2,
FAM135A, PGK1, CCDC59, PLAT, GLRX5, SEC63, AGTPBP1, TMEM184A, SSR3, TTC22, HMGCR, POLQ, H2AC11, MUL1, SLC25A28, ACTG2, TNRC6A, HNRNPUL2, KCNC3, ZNF615, SNX15, RBM4B, TAF1, SLC30A5, PHTF2,
SUMF1, CEP120, EXOC4, RTF1, L3MBTL2, ACBD5, DST, RUSC1, APEX1, HOXB4, C17orf67, UBE2D3, CHD4, TRIM62, CSRNP2, HNRNPLL, SH2D3C, RRP1B, ABCB10, C10orf67, FAM161A, SPINK4, HPDL, FOCAD, CXCL2,
HROB, ISLR2, PPAT, CYBRD1, SVEP1, CEP57L1, YTHDC2, NHP2, SMC5, EXOSC6, TMCO4, DCAF13, TSC22D4, STAT2, MTX2, KRTAP2-3, KRTAP4-6, THAP12, G2E3, DCTN6, ZDHHC20, BLOC1S1, CCNC, TOB2, KRT80,
BRMS1L, PNO1, TGOLN2, VXN, IRS2, PHYH, CUL2, SEPTIN1, YWHAH, DBR1, FRMD4A, SRP72, WDR43, HSD17B10, GPR180, PPP5D1P, SEC24D, CCS, H4C1, DNAJC30, CLASP1, IRS1, MTPN, UBR1, FAM13B,
NFKBIZ, CNPPD1, CA2, TULP3, EXOC8, ATP7B, SIK3, ADGRL1, PRXL2B, APOL6, NEXN, HCFC1R1, TXNL4A, PAFAH1B2, ALYREF, PPP2CA, MIS12, SLC36A4, CFL1, MPG, PHLDB1, AP5Z1, TEX22, KCTD3, KNTC1,
CCDC3, UQCC2, TMEM248, AREG, ANKS6, MIEF1, H2AC20, MTFR2, SEPTIN7, ATP8A1, NAGLU, GOLT1B, NUP62, CYP26B1, CKLF-CMTM1, TBC1D32, MAPKAPK3, FANCD2, ACLY, FAAP100, CAMKK2, VKORC1L1, HADHB, CHEK2, SHPRH,
ARF3, NEU1, FUS, PCDHGC5, MARCHF7, SF3B5, COCH, SESN2, DPH5, POR, CEP95, SYCE2, XYLB, BUD31, ANKRD49, SKA3, UBR7, XAB2, MFAP2, TDG, TAGLN2, ORC2, E2F2, ATG101, RIMKLB,
RASGRP3, NUCB2, SOX14, TSTD2, ATOSB, KDSR, TBXA2R, TXNDC11, COL5A2, ELAVL3, COQ3, TSPYL4, ZMYND19, CDC42EP3, H1-0, SNRPF, HSD17B6, BATF3, CHAF1B, LAMA5, SPATA33, NUF2, SMIM10L1, WDR5, SLC35B3,
MGAT5B, GLOD4, CHCT1, RPL24, KLF1, KHSRP, RIC8B, MRPS12, IKZF5, CTDSP2, SLC2A4RG, MAPKBP1, RNF40, FLVCR1, ASB7, COG2, CHMP2A, UBE2H, MTHFR, C11orf71, CHMP3, TTC9B, EEIG2, DCPH1, DGCR8,
EGR1, LRRC47, MAEA, CNOT1, UCP2, PITX1, CHD1L, TP53I13, PPP6R2, LRFN4, RAB43, PSMC3, SSC5D, PTPN6, MTHFD2, CAPN1, ZNF394, NDUFS3, ACADS, ROCK1, LENG8, SP140L, CYP1B1, LETMD1, DHFR,
DUSP4, USP34, BAP18, SKIC2, KCTD21, ZNF616, YBX3, ZFAT, UBP1, STEEP1, VPS51, CENPI, SIM2, SKAP2, CCDC142, KIAA2012, SF3B6, DNAJC13, FAM216A, PDE7B, IST1, AHI1, CEP89, MCM8
